microRNA set: STAT3
Species: Homo sapiens
Database: miEAA, NPInter mature

microRNAs (102):
hsa-miR-106a-3p, hsa-miR-106b-3p, hsa-miR-1184, hsa-miR-1207-3p, hsa-miR-1224-3p, hsa-miR-1229-3p, hsa-miR-124-3p, hsa-miR-1253, hsa-miR-125a-3p, hsa-miR-125b-5p, hsa-miR-1275, hsa-miR-1286, hsa-miR-129-5p, hsa-miR-1296-5p, hsa-miR-1301-3p, hsa-miR-1324, hsa-miR-133b, hsa-miR-15a-3p, hsa-miR-17-3p, hsa-miR-181b-3p, hsa-miR-187-3p, hsa-miR-18a-3p, hsa-miR-1909-3p, hsa-miR-192-3p, hsa-miR-1976,
hsa-miR-20a-3p, hsa-miR-20b-3p, hsa-miR-21-3p, hsa-miR-212-5p, hsa-miR-215-5p, hsa-miR-218-1-3p, hsa-miR-22-3p, hsa-miR-298, hsa-miR-302a-3p, hsa-miR-302b-3p, hsa-miR-302d-3p, hsa-miR-302e, hsa-miR-3065-3p, hsa-miR-3126-3p, hsa-miR-3139, hsa-miR-3167, hsa-miR-3173-3p, hsa-miR-320a-3p, hsa-miR-320b, hsa-miR-320c, hsa-miR-320d, hsa-miR-323b-3p, hsa-miR-329-3p, hsa-miR-335-3p, hsa-miR-340-3p,
hsa-miR-342-3p, hsa-miR-34b-3p, hsa-miR-362-5p, hsa-miR-370-3p, hsa-miR-371a-3p, hsa-miR-372-3p, hsa-miR-373-3p, hsa-miR-374a-3p, hsa-miR-412-3p, hsa-miR-4251, hsa-miR-4262, hsa-miR-4264, hsa-miR-4268, hsa-miR-4284, hsa-miR-4290, hsa-miR-4429, hsa-miR-4458, hsa-miR-449c-3p, hsa-miR-4500, hsa-miR-452-3p, hsa-miR-466, hsa-miR-4676-3p, hsa-miR-4735-5p, hsa-miR-488-3p, hsa-miR-495-3p,
hsa-miR-499a-3p, hsa-miR-500a-3p, hsa-miR-502-3p, hsa-miR-506-3p, hsa-miR-513a-3p, hsa-miR-519d-3p, hsa-miR-520a-5p, hsa-miR-520b-3p, hsa-miR-520c-3p, hsa-miR-520d-5p, hsa-miR-520e-3p, hsa-miR-520f-3p, hsa-miR-526b-3p, hsa-miR-532-3p, hsa-miR-544a, hsa-miR-548d-3p, hsa-miR-548u, hsa-miR-5688, hsa-miR-570-3p, hsa-miR-590-3p, hsa-miR-641, hsa-miR-650, hsa-miR-665, hsa-miR-876-5p, hsa-miR-892c-3p,
hsa-miR-93-3p, hsa-miR-98-5p
